Organism: Homo sapiens
Source: Harmonizome dataset ENCODE Histone Modification Site Profiles
Set type: histone modification site profile
Association: gene-histone modification site profile associations by modification of histone near gene in cell line
Measurement: histone DNA-binding by ChIP-seq

Genes (2162):
A4GALT, AAAS, AACS, AADAT, AAGAB, AAK1, AAMDC, AAMP, AANAT, AAR2, AARD, AARS1, AARS2, AARSD1, AASDH, AASDHPPT, AASS, AATF, ABAT, ABCA1, ABCA11P, ABCA17P, ABCA2, ABCA3, ABCA5,
ABCA7, ABCA8, ABCB10, ABCB4, ABCB6, ABCB7, ABCB8, ABCB9, ABCC1, ABCC10, ABCC3, ABCC4, ABCC5, ABCC6, ABCC6P2, ABCD1, ABCD2, ABCD3, ABCD4, ABCE1, ABCF2, ABCF3, ABCG2, ABCG4, ABHD1,
ABHD10, ABHD11, ABHD12, ABHD12B, ABHD13, ABHD14A, ABHD14A-ACY1, ABHD14B, ABHD15, ABHD17A, ABHD17B, ABHD17C, ABHD18, ABHD2, ABHD3, ABHD4, ABHD5, ABHD6, ABHD8, ABI1, ABI2, ABI3, ABI3BP, ABL1, ABL2,
ABLIM1, ABLIM2, ABLIM3, ABRACL, ABT1, ABTB1, ABTB2, ABTB3, ACAA1, ACAA2, ACACA, ACAD10, ACAD11, ACAD8, ACAD9, ACADL, ACADM, ACADS, ACADSB, ACADVL, ACAN, ACAP2, ACAP3, ACAT1, ACAT2,
ACBD3, ACBD4, ACBD5, ACBD6, ACBD7, ACCS, ACD, ACE, ACER2, ACER3, ACHE, ACIN1, ACKR3, ACLY, ACO1, ACO2, ACOT1, ACOT12, ACOT13, ACOT2, ACOT4, ACOT7, ACOT8, ACOT9, ACOX1,
ACOX3, ACP1, ACP2, ACP5, ACP6, ACRBP, ACSF2, ACSF3, ACSL1, ACSL3, ACSL4, ACSL6, ACSM3, ACSS1, ACSS2, ACSS3, ACTA2, ACTB, ACTC1, ACTG1, ACTG2, ACTL10, ACTL6A, ACTMAP, ACTN1,
ACTN2, ACTN3, ACTN4, ACTR10, ACTR1A, ACTR1B, ACTR2, ACTR3, ACTR3B, ACTR3C, ACTR5, ACTR6, ACTR8, ACTRT3, ACVR1, ACVR1B, ACVR1C, ACVR2A, ACVR2B, ACVRL1, ACY1, ACYP1, ACYP2, ADA, ADAM10,
ADAM11, ADAM12, ADAM15, ADAM17, ADAM19, ADAM22, ADAM23, ADAM32, ADAM33, ADAM9, ADAMTS1, ADAMTS10, ADAMTS12, ADAMTS14, ADAMTS15, ADAMTS16, ADAMTS17, ADAMTS18, ADAMTS19, ADAMTS2, ADAMTS20, ADAMTS3, ADAMTS4, ADAMTS5, ADAMTS6,
ADAMTS7, ADAMTS9, ADAMTS9-AS2, ADAMTSL1, ADAMTSL4, ADAMTSL5, ADAP2, ADAR, ADARB1, ADAT1, ADAT2, ADAT3, ADCK1, ADCK2, ADCK5, ADCY1, ADCY3, ADCY4, ADCY5, ADCY6, ADCY8, ADCY9, ADD1, ADD2, ADD3,
ADGB, ADGRA2, ADGRA3, ADGRB2, ADGRB3, ADGRD2, ADGRE2, ADGRE5, ADGRF3, ADGRG2, ADGRG6, ADGRL1, ADGRL2, ADGRL4, ADGRV1, ADH5, ADHFE1, ADI1, ADIPOR1, ADIPOR2, ADISSP, ADK, ADM, ADM2, ADM5,
ADNP, ADNP2, ADO, ADORA1, ADORA2A-AS1, ADORA2B, ADPGK, ADPRH, ADPRM, ADPRS, ADRA1B, ADRA1D, ADRA2A, ADRA2B, ADRA2C, ADRB1, ADRB2, ADRM1, ADSL, ADSS1, ADSS2, AEBP1, AEBP2, AEN, AFAP1,
AFAP1L1, AFAP1L2, AFF1, AFF2, AFF4, AFG3L1P, AFG3L2, AFMID, AFTPH, AGA, AGAP1, AGAP11, AGAP3, AGBL2, AGBL3, AGBL4, AGBL5, AGFG1, AGFG2, AGGF1, AGK, AGL, AGMAT, AGO1, AGO2,
AGO3, AGO4, AGPAT1, AGPAT2, AGPAT3, AGPAT4, AGPAT5, AGPS, AGRN, AGTPBP1, AGTR1, AGTRAP, AHCTF1, AHCY, AHCYL1, AHCYL2, AHDC1, AHI1, AHNAK, AHNAK2, AHR, AHSA1, AHSA2P, AIDA, AIF1L,
AIFM1, AIFM2, AIG1, AIMP1, AIMP2, AIP, AIRE, AIRIM, AJAP1, AJM1, AJUBA, AK1, AK2, AK3, AK4, AK5, AK7, AK8, AK9, AKAP1, AKAP10, AKAP11, AKAP12, AKAP13, AKAP5,
AKAP7, AKAP8, AKAP8L, AKAP9, AKIP1, AKIRIN1, AKIRIN2, AKR1A1, AKR1B1, AKR1B15, AKR1C1, AKR1E2, AKR7A2, AKR7A3, AKR7L, AKT1, AKT1S1, AKT2, AKT3, AKTIP, ALAD, ALAS1, ALCAM, ALDH16A1, ALDH18A1,
ALDH1A2, ALDH1A3, ALDH1B1, ALDH1L1, ALDH1L2, ALDH2, ALDH3A2, ALDH4A1, ALDH5A1, ALDH6A1, ALDH7A1, ALDH9A1, ALDOA, ALDOC, ALG1, ALG10, ALG10B, ALG11, ALG12, ALG13, ALG14, ALG2, ALG3, ALG5, ALG6,
ALG8, ALG9, ALK, ALKBH1, ALKBH2, ALKBH3, ALKBH4, ALKBH5, ALKBH6, ALKBH7, ALKBH8, ALLC, ALMS1, ALOX12, ALOX5, ALOXE3, ALPK1, ALPK3, ALPL, ALS2, ALS2CL, ALX1, ALX4, ALYREF, AMACR,
AMD1, AMDHD1, AMDHD2, AMER1, AMER2, AMFR, AMIGO1, AMIGO2, AMIGO3, AMMECR1L, AMN, AMN1, AMOT, AMOTL1, AMOTL2, AMPD2, AMPD3, AMPH, AMT, AMZ2, AMZ2P1, ANAPC1, ANAPC10, ANAPC11, ANAPC13,
ANAPC15, ANAPC16, ANAPC2, ANAPC4, ANAPC5, ANAPC7, ANG, ANGEL1, ANGEL2, ANGPT1, ANGPT2, ANGPTL2, ANGPTL4, ANGPTL5, ANK2, ANK3, ANKAR, ANKDD1A, ANKEF1, ANKFY1, ANKH, ANKHD1, ANKHD1-EIF4EBP3, ANKIB1, ANKK1,
ANKLE1, ANKLE2, ANKMY1, ANKMY2, ANKRA2, ANKRD1, ANKRD10, ANKRD11, ANKRD12, ANKRD13A, ANKRD13B, ANKRD13C, ANKRD13D, ANKRD16, ANKRD17, ANKRD18A, ANKRD18B, ANKRD18DP, ANKRD19P, ANKRD20A2P, ANKRD20A3P, ANKRD20A5P, ANKRD24, ANKRD26, ANKRD27,
ANKRD28, ANKRD29, ANKRD30B, ANKRD30BL, ANKRD31, ANKRD33B, ANKRD34A, ANKRD34B, ANKRD35, ANKRD36, ANKRD36B, ANKRD36BP2, ANKRD37, ANKRD39, ANKRD40, ANKRD42, ANKRD44, ANKRD45, ANKRD46, ANKRD49, ANKRD50, ANKRD52, ANKRD53, ANKRD54, ANKRD6,
ANKRD63, ANKRD65, ANKRD9, ANKS1A, ANKS1B, ANKS3, ANKS6, ANKZF1, ANLN, ANO10, ANO2, ANO3, ANO4, ANO5, ANO6, ANO8, ANOS1, ANP32A, ANP32B, ANP32E, ANPEP, ANTXR1, ANTXR2, ANXA1, ANXA11,
ANXA2, ANXA2R, ANXA3, ANXA4, ANXA5, ANXA6, ANXA7, AOPEP, AOX1, AP1AR, AP1B1, AP1G1, AP1G2, AP1M1, AP1S1, AP1S2, AP1S3, AP2A1, AP2A2, AP2B1, AP2M1, AP2S1, AP3B1, AP3B2, AP3D1,
AP3M1, AP3M2, AP3S1, AP3S2, AP4B1, AP4E1, AP4M1, AP4S1, AP5M1, AP5S1, AP5Z1, APAF1, APBA1, APBA3, APBB1, APBB1IP, APBB2, APBB3, APC, APCDD1, APCDD1L, APEH, APEX1, APEX2, APH1A,
APH1B, API5, APIP, APLF, APLN, APLP1, APLP2, APMAP, APOA1, APOBEC3B, APOBEC3C, APOBEC3D, APOBEC3F, APOBEC3G, APOC1, APOC1P1, APOE, APOL2, APOL6, APOLD1, APOM, APOO, APOOL, APP, APPBP2,
APPL1, APPL2, APRT, APTX, AQP11, AQP3, AQR, AR, ARAF, ARAP1, ARAP2, ARAP3, ARCN1, AREG, AREL1, ARF1, ARF3, ARF4, ARF5, ARF6, ARFGAP1, ARFGAP2, ARFGAP3, ARFGEF1, ARFGEF2,
ARFGEF3, ARFIP1, ARFIP2, ARFRP1, ARG2, ARGLU1, ARHGAP1, ARHGAP10, ARHGAP11A, ARHGAP11B, ARHGAP12, ARHGAP17, ARHGAP18, ARHGAP19, ARHGAP19-SLIT1, ARHGAP20, ARHGAP21, ARHGAP22, ARHGAP23, ARHGAP24, ARHGAP26, ARHGAP29, ARHGAP31, ARHGAP33, ARHGAP4,
ARHGAP40, ARHGAP42, ARHGAP44, ARHGAP5, ARHGAP5-AS1, ARHGAP6, ARHGDIA, ARHGDIB, ARHGDIG, ARHGEF1, ARHGEF10, ARHGEF10L, ARHGEF11, ARHGEF12, ARHGEF17, ARHGEF18, ARHGEF2, ARHGEF25, ARHGEF26, ARHGEF26-AS1, ARHGEF28, ARHGEF3, ARHGEF37, ARHGEF39, ARHGEF40,
ARHGEF5, ARHGEF7, ARHGEF9, ARID1A, ARID1B, ARID2, ARID3A, ARID3B, ARID3C, ARID4A, ARID4B, ARID5A, ARID5B, ARIH1, ARIH2, ARIH2OS, ARK2N, ARL1, ARL10, ARL13B, ARL14EP, ARL15, ARL16, ARL2, ARL2-SNX15,
ARL2BP, ARL3, ARL4A, ARL4C, ARL4D, ARL5A, ARL5B, ARL5C, ARL6, ARL6IP1, ARL6IP4, ARL6IP5, ARL6IP6, ARL8A, ARL8B, ARL9, ARMC1, ARMC10, ARMC2, ARMC3, ARMC5, ARMC6, ARMC7, ARMC8, ARMC9,
ARMCX1, ARMCX2, ARMCX3, ARMCX4, ARMCX5, ARMCX5-GPRASP2, ARMCX6, ARMH1, ARMH3, ARMH4, ARNT, ARNT2, ARPC1A, ARPC1B, ARPC2, ARPC3, ARPC4, ARPC4-TTLL3, ARPC5, ARPC5L, ARPIN, ARPIN-AP3S2, ARPP19, ARRB1, ARRB2,
ARRDC1, ARRDC1-AS1, ARRDC2, ARRDC3, ARRDC4, ARSA, ARSB, ARSD, ARSG, ARSI, ARSJ, ARSK, ARSL, ART5, ARTN, ARV1, ARVCF, AS3MT, ASAH1, ASAH2B, ASAP1, ASAP2, ASAP3, ASB1, ASB13,
ASB16-AS1, ASB3, ASB5, ASB6, ASB7, ASB8, ASCC1, ASCC2, ASCC3, ASCL1, ASF1A, ASF1B, ASGR1, ASH1L, ASH2L, ASIC1, ASL, ASNS, ASNSD1, ASPH, ASPHD1, ASPHD2, ASPM, ASPSCR1, ASRGL1,
ASS1, ASTE1, ASTN1, ASTN2, ASXL1, ASXL2, ASXL3, ATAD1, ATAD2, ATAD2B, ATAD3A, ATAD3B, ATAD5, ATE1, ATF1, ATF2, ATF3, ATF4, ATF5, ATF6, ATF6B, ATF7, ATF7IP, ATF7IP2, ATG10,
ATG101, ATG12, ATG13, ATG14, ATG16L1, ATG16L2, ATG2A, ATG2B, ATG3, ATG4A, ATG4B, ATG4C, ATG4D, ATG5, ATG7, ATG9A, ATIC, ATL1, ATL2, ATL3, ATM, ATMIN, ATN1, ATOH1, ATOH7,
ATOH8, ATOX1, ATP10A, ATP10D, ATP11A, ATP11B, ATP13A1, ATP13A2, ATP1A1, ATP1A1-AS1, ATP1A3, ATP1B1, ATP1B2, ATP1B3, ATP2A1, ATP2A2, ATP2A3, ATP2B2, ATP2B4, ATP5F1A, ATP5F1B, ATP5F1C, ATP5F1D, ATP5F1E, ATP5IF1,
ATP5MC1, ATP5MC2, ATP5MC3, ATP5ME, ATP5MF, ATP5MF-PTCD1, ATP5MG, ATP5MJ, ATP5PB, ATP5PD, ATP5PF, ATP5PO, ATP6AP1, ATP6AP2, ATP6V0A1, ATP6V0A2, ATP6V0B, ATP6V0C, ATP6V0CP3, ATP6V0D1, ATP6V0E1, ATP6V0E2, ATP6V1A, ATP6V1B2, ATP6V1C1,
ATP6V1C2, ATP6V1D, ATP6V1E1, ATP6V1F, ATP6V1G1, ATP6V1G2, ATP6V1H, ATP7A, ATP7B, ATP8A1, ATP8A2, ATP8B1, ATP8B2, ATP8B3, ATP8B5P, ATP9A, ATP9B, ATPAF1, ATPAF2, ATR, ATRAID, ATRIP, ATRN, ATRNL1, ATRX,
ATXN1, ATXN10, ATXN1L, ATXN2, ATXN2L, ATXN3, ATXN7, ATXN7L1, ATXN7L2, ATXN7L3, ATXN7L3B, ATXN8OS, AUH, AUNIP, AUP1, AURKA, AURKAIP1, AURKB, AUTS2, AVEN, AVL9, AVPI1, AVPR1A, AVPR1B, AXDND1,
AXIN1, AXIN2, AXL, AZI2, AZIN1, AZIN2, B2M, B3GALNT1, B3GALNT2, B3GALT2, B3GALT4, B3GALT5-AS1, B3GALT6, B3GAT1, B3GAT2, B3GAT3, B3GLCT, B3GNT1, B3GNT2, B3GNT4, B3GNT5, B3GNT7, B3GNT8, B3GNT9, B4GALNT1,
B4GALNT2, B4GALNT3, B4GALNT4, B4GALT1, B4GALT2, B4GALT3, B4GALT4, B4GALT5, B4GALT6, B4GALT7, B9D1, B9D2, BAALC, BAALC-AS2, BABAM1, BABAM2, BACC1, BACE1, BACE2, BACH2, BAD, BAG1, BAG2, BAG3, BAG4,
BAG5, BAHCC1, BAHD1, BAIAP2, BAIAP2L1, BAK1, BAMBI, BANF1, BANK1, BANP, BAP1, BARD1, BARHL1, BARHL2, BARX2, BASP1, BATF2, BATF3, BAX, BAZ1A, BAZ1B, BAZ2A, BAZ2B, BBC3, BBIP1,
BBLN, BBOF1, BBS1, BBS10, BBS12, BBS2, BBS4, BBS5, BBS7, BBS9, BBX, BCAM, BCAP29, BCAP31, BCAR1, BCAR3, BCAS2, BCAS3, BCAS4, BCAT1, BCAT2, BCCIP, BCDIN3D, BCHE, BCKDHA,
BCKDHB, BCKDK, BCL10, BCL11A, BCL11B, BCL2, BCL2A1, BCL2L1, BCL2L10, BCL2L11, BCL2L12, BCL2L13, BCL2L2, BCL2L2-PABPN1, BCL3, BCL6, BCL6B, BCL7A, BCL7B, BCL7C, BCL9, BCL9L, BCLAF1, BCO1, BCO2,
BCOR, BCR, BCS1L, BDH2, BDKRB2, BDNF, BDNF-AS, BDP1, BEAN1, BECN1, BEND3, BEND4, BEND5, BEND6, BEST4, BET1, BET1L, BEX1, BEX2, BEX4, BFAR, BFSP1, BGN, BHLHA15, BHLHA9,
BHLHE22, BHLHE40, BHLHE41, BHMT, BHMT2, BICC1, BICD1, BICD2, BICDL1, BID, BIK, BIN1, BIN3, BIRC2, BIRC3, BIRC5, BIRC6, BIVM, BKGD, BLCAP, BLM, BLMH, BLOC1S1, BLOC1S1-RDH5, BLOC1S2,
BLOC1S3, BLOC1S4, BLOC1S5, BLOC1S5-TXNDC5, BLOC1S6, BLVRA, BLVRB, BLZF1, BMAL1, BMAL2, BMERB1, BMF, BMI1, BMP1, BMP2, BMP2K, BMP3, BMP4, BMP6, BMP8A, BMPER, BMPR1A, BMPR1B, BMPR2, BMS1,
BMS1P4, BNC1, BNC2, BNIP1, BNIP2, BNIP3, BNIP3L, BOC, BOD1, BOD1L1, BOK, BOK-AS1, BOLA1, BOLA3, BOLA3-DT, BOLL, BOP1, BORA, BORCS6, BORCS7, BORCS7-ASMT, BPGM, BPHL, BPNT1, BPTF,
BRAF, BRAP, BRAT1, BRCA1, BRCA2, BRCC3, BRD1, BRD3, BRD7, BRD8, BRD9, BRF1, BRF2, BRI3, BRI3BP, BRINP1, BRINP2, BRINP3, BRIP1, BRIX1, BRK1, BRME1, BRMS1, BRMS1L, BROX,
BRPF1, BRPF3, BRSK1, BRSK2, BRWD1, BRWD1-AS1, BRWD3, BSCL2, BSDC1, BSG, BSN, BSN-DT, BSND, BSPRY, BST1, BST2, BTAF1, BTBD1, BTBD10, BTBD19, BTBD2, BTBD3, BTBD6, BTBD7, BTBD8,
BTBD9, BTC, BTD, BTF3, BTF3L4, BTG1, BTG2, BTG3, BTG4, BTN1A1, BTN2A1, BTN2A2, BTN2A3P, BTN3A1, BTN3A2, BTN3A3, BTRC, BUB1, BUB1B, BUB3, BUD13, BUD31, BYSL, BZW1, BZW2,
C10orf53, C10orf67, C10orf88, C10orf95, C11orf24, C11ORF48, C11orf58, C11orf65, C11orf68, C11orf71, C11orf87, C11orf91, C11orf96, C12orf42, C12orf43, C12orf56, C12orf57, C12orf60, C12orf71, C12orf75, C14orf119, C14orf132, C14orf39, C14orf93, C15orf40,
C15orf61, C16orf46, C16orf86, C16orf95, C17orf100, C17orf107, C17orf58, C17orf75, C18ORF21, C18orf32, C18orf54, C19orf12, C19orf25, C19orf44, C19orf47, C19orf48P, C19orf53, C19orf73, C1D, C1GALT1, C1GALT1C1, C1orf115, C1orf122, C1orf159, C1orf174,
C1orf198, C1orf21, C1orf216, C1orf220, C1orf35, C1orf50, C1orf52, C1orf53, C1orf54, C1orf56, C1orf74, C1orf87, C1orf94, C1QBP, C1QL1, C1QL3, C1QL4, C1QTNF1, C1QTNF2, C1QTNF4, C1QTNF6, C1R, C1RL, C1RL-AS1, C1S,
C20orf144, C20orf96, C21orf58, C21orf91, C22orf23, C22orf39, C2CD2, C2CD2L, C2CD3, C2CD4A, C2CD4B, C2CD4D, C2CD5, C2orf15, C2orf42, C2orf68, C2orf69, C2orf76, C3AR1, C3orf18, C3orf36, C3orf38, C3orf52, C3orf62, C3orf70,
C3orf80, C4orf33, C4orf36, C4orf46, C5orf15, C5orf22, C5orf24, C5orf34, C5orf46, C5orf52, C5orf63, C6orf118, C6orf120, C6orf132, C6orf141, C6orf52, C6orf62, C6orf89, C7orf25, C7orf57, C8G, C8orf33, C8orf34, C8orf44, C8orf44-SGK3,
C8orf48, C8orf58, C8orf76, C8orf82, C9orf163, C9orf40, C9orf43, C9orf50, C9orf72, C9orf78, C9orf85, CA11, CA12, CA13, CA14, CA2, CA3, CA5B, CA5BP1, CA7, CA8, CAAP1, CAB39, CAB39L, CABCOCO1,
CABIN1, CABLES1, CABLES2, CABP1, CABYR, CACFD1, CACHD1, CACNA1B, CACNA1C, CACNA1D, CACNA1G, CACNA1H, CACNA1S, CACNA2D1, CACNA2D3, CACNB1, CACNB2, CACNB3, CACNB4, CACNG4, CACNG6, CACNG8, CACTIN, CACTIN-AS1, CACUL1,
CACYBP, CAD, CADM1, CADM2, CADM4, CADPS, CADPS2, CAGE1, CAHM, CALB1, CALB2, CALCA, CALCB, CALCOCO1, CALCOCO2, CALCR, CALCRL, CALD1, CALHM2, CALM1, CALM2, CALM3, CALR, CALR3, CALU,
CALY, CAMK1, CAMK1D, CAMK1G, CAMK2B, CAMK2D, CAMK2G, CAMK2N1, CAMK2N2, CAMK4, CAMKK1, CAMKK2, CAMKMT, CAMLG, CAMSAP1, CAMSAP2, CAMTA1, CAMTA2, CAND1, CAND2, CANT1, CANX, CAP1, CAP2, CAPG,
CAPN1, CAPN10, CAPN15, CAPN2, CAPN5, CAPN7, CAPNS1, CAPRIN1, CAPRIN2, CAPS2, CAPZA1, CAPZA2, CAPZB, CARD10, CARD11, CARD19, CARD6, CARD8, CARF, CARHSP1, CARINH, CARM1, CARNMT1, CARS1, CARS2,
CASC15, CASC2, CASC3, CASD1, CASK, CASKIN1, CASKIN2, CASP10, CASP2, CASP3, CASP4, CASP6, CASP7, CASP8, CASP8AP2, CASP9, CAST, CASZ1, CAT, CATSPER2P1, CATSPERD, CATSPERE, CATSPERG, CATSPERT, CAV1,
CAV2, CBARP, CBFA2T2, CBFB, CBL, CBLB, CBLL1, CBLN2, CBLN3, CBR1, CBR3, CBR4, CBS, CBX1, CBX2, CBX3, CBX3P2, CBX4, CBX5, CBX6, CBX7, CBX8, CBY1, CC2D1A, CC2D1B,
CC2D2A, CC2D2B, CCAR1, CCAR2, CCBE1, CCDC102A, CCDC102B, CCDC106, CCDC107, CCDC110, CCDC112, CCDC117, CCDC12, CCDC121, CCDC122, CCDC124, CCDC126, CCDC127, CCDC13, CCDC134, CCDC136, CCDC137, CCDC138, CCDC14, CCDC140,
CCDC142, CCDC144BP, CCDC144CP, CCDC146, CCDC148, CCDC15, CCDC150, CCDC152, CCDC157, CCDC159, CCDC160, CCDC163, CCDC167, CCDC169, CCDC169-SOHLH2, CCDC170, CCDC171, CCDC174, CCDC175, CCDC178, CCDC18, CCDC180, CCDC181, CCDC184, CCDC185,
CCDC186, CCDC22, CCDC24, CCDC25, CCDC28A, CCDC28B, CCDC3, CCDC32, CCDC34, CCDC38, CCDC39, CCDC40, CCDC42, CCDC43, CCDC47, CCDC50, CCDC51, CCDC57, CCDC59, CCDC6, CCDC61, CCDC62, CCDC63, CCDC66, CCDC68,
CCDC69, CCDC7, CCDC71, CCDC71L, CCDC74A, CCDC74B, CCDC77, CCDC78, CCDC8, CCDC80, CCDC81, CCDC82, CCDC83, CCDC85A, CCDC85B, CCDC85C, CCDC86, CCDC87, CCDC88A, CCDC88C, CCDC89, CCDC9, CCDC90B, CCDC92, CCDC93,
CCDC97, CCDC9B, CCKBR, CCL2, CCM2, CCNA1, CCNA2, CCNB1, CCNB1IP1, CCNB2, CCNC, CCND1, CCND2, CCND3, CCNDBP1, CCNE1, CCNE2, CCNF, CCNG1, CCNG2, CCNH, CCNI, CCNI2, CCNJ, CCNJL,
CCNK, CCNL1, CCNL2, CCNO, CCNT1, CCNT2, CCNYL1, CCP110, CCPG1, CCR10, CCRL2, CCS, CCSAP, CCSER1, CCSER2, CCT2, CCT3, CCT4, CCT5, CCT6A, CCT6A2P, CCT6A3P, CCT6B, CCT7, CCT8,
CCZ1, CCZ1B, CD109, CD14, CD151, CD160, CD164, CD1D, CD200, CD24, CD248, CD274, CD276, CD2AP, CD2BP2, CD302, CD320, CD34, CD38, CD40, CD44, CD46, CD47, CD55, CD58,
CD59, CD63, CD72, CD74, CD81, CD82, CD83, CD8A, CD9, CD99L2, CDADC1, CDAN1, CDC123, CDC14A, CDC14B, CDC16, CDC20, CDC20B, CDC23, CDC25A, CDC25B, CDC25C, CDC26, CDC27, CDC34,
CDC37, CDC37L1, CDC40, CDC42, CDC42BPA, CDC42BPB, CDC42BPG, CDC42EP1, CDC42EP2, CDC42EP3, CDC42EP4, CDC42EP5, CDC42SE1, CDC42SE2, CDC45, CDC5L, CDC6, CDC7, CDC73, CDCA2, CDCA3, CDCA4, CDCA5, CDCA7, CDCA7L,
CDCA8, CDCP1, CDH11, CDH12, CDH13, CDH18, CDH2, CDH24, CDH3, CDH4, CDH6, CDH7, CDH8, CDH9, CDHR1, CDHR2, CDIN1, CDIP1, CDIPT, CDK1, CDK10, CDK11A, CDK11B, CDK12, CDK13,
CDK15, CDK16, CDK17, CDK18, CDK19, CDK2, CDK20, CDK2AP1, CDK2AP2, CDK4, CDK5, CDK5R1, CDK5R2, CDK5RAP1, CDK5RAP2, CDK5RAP3, CDK6, CDK7, CDK8, CDK9, CDKAL1, CDKL1, CDKL2, CDKL3, CDKL4,
CDKL5, CDKN1A, CDKN1B, CDKN1C, CDKN2A, CDKN2A-AS1, CDKN2AIP, CDKN2B, CDKN2B-AS1, CDKN2C, CDKN2D, CDKN3, CDNF, CDO1, CDON, CDPF1, CDR2, CDR2L, CDRT15P3, CDS1, CDS2, CDT1, CDV3, CDYL2, CEBPA,
CEBPB, CEBPD, CEBPG, CEBPZ, CECR7, CELF1, CELF4, CELF6, CELSR1, CELSR2, CELSR3, CEMIP, CEMP1, CENATAC, CENPA, CENPB, CENPBD1P, CENPC, CENPE, CENPF, CENPH, CENPI, CENPK, CENPL, CENPM,
CENPN, CENPO, CENPP, CENPQ, CENPS, CENPS-CORT, CENPT, CENPU, CENPV, CENPW, CEP104, CEP112, CEP120, CEP126, CEP128, CEP131, CEP135, CEP15, CEP152, CEP162, CEP164, CEP170, CEP170B, CEP19, CEP192,
CEP250, CEP290, CEP295, CEP350, CEP41, CEP44, CEP55, CEP57, CEP57L1, CEP63, CEP68, CEP70, CEP72, CEP76, CFAP119, CFAP161, CFAP184, CFAP206, CFAP20DC, CFAP210, CFAP263, CFAP276, CFAP298, CFAP299, CFAP300,
CFAP410, CFAP418, CFAP65, CFAP68, CFAP73, CFAP77, CFAP90, CFAP95, CFAP97D1, CHCT1, CHLSN, CIMIP2C, CIMIP5, CIMIP6, CLBA1, CLMB, COA8, COQ8A, COQ8B, COXFA4L3, CPAP, CPLANE1, CRYBG1, CSTPP1, CYBC1,
CYREN, CZIB, DCPH1, DEMA1, DEPP1, DEUP1, DGLUCY, DIPK2A, DMAC2, DMAC2L, DNAAF19, DNAAF8, DNAAF9, DNAI7, DOCK8-AS1, DORIP1, DRC2, ECRG4, EMSY, EPCIP-AS1, EPOP, ERG28, FAAP100, FAAP24, FAM120A2P,
FAM174C, FAM241A, FAM241B, FBXW10B, FERRY3, FIMP1, FIRRM, FMC1, FNDC11, FSAF1, GATD3, GET3, GOLM2, GON7, GPAT3, GPAT4, GPRASP3, GRK2, GRK3, HAPSTR1, HDHD5-AS1, HDIP1, HIKESHI, HOATZ, HPF1,
HROB, IFTAP, IHO1, ILRUN, INAVA, INSYN1, INTS13, INTS15, IRX2-DT, JHY, KCNJ5-AS1, KICS2, KNL1, KYAT1, KYAT3, LIAT1, LINC01621, LINC02693, LINC02872, LINC02875, LINC02897, LINC02908, LINC02913, LINC03040, LINC03042,
LTAP1, LY6S-AS1, MACIR, MAIP1, MAPDA, MCUB, MEIOC, METTL26, MICOS13, MIR1915HG, MISO1, MIX23, MOSMO, MRNIP, MTNAP1, MTRES1, MTRFR, MYG1, NAXD, NAXE, NCBP3, NDUFAF8, NICOL1, NKAPD1, NOCT,
NOPCHAP1, ODAD1, ODAD2, ODAD3, ODR4, PAK6-AS1, PALM2AKAP2, PAXX, PCOTH, PEAK3, PEX39, PGCKA1, PGGHG, PHAF1, PIERCE1, POLR1G, POPDC1, POPDC1-AS1, PRMT2IP, PRXL2C, QNG1, QTGAL, RAB5IF, RBIS, REX1BD,
RIMOC1, RIOX1, RLIG1, RMC1, RMP64, RNF32-DT, RPP38-DT, RTL10, RTRAF, RUSF1, S1PR3, SAMTOR, SELENOH, SGF29, SHFL, SHLD1, SLF1, SLIRP-OT1, SMIM29, SNHG28, SNHG32, SPACA9, SPINDOC, SPMIP4, SPOUT1,
SPRING1, STMP1, SVBP, TCIM, TEDC1, TEDC2, TIMM29, TLE5, TMEM121B, TMEM132E-DT, TMEM250, TMEM266, TMEM267, TMEM268, TOP6BL, TRAPPC14, TRIR, TRMO, TSLIG2, TWNK, UQCC6, VMA22, VPS35L, VPS50, VSIR,
WASHC3, WDCP, XTBD1, YJU2, YJU2B, YWHAH-AS1, ZFTA, ZNF22-AS1, ZNG1A, ZNG1B, ZNG1C, ZNG1E

Gene set: H3K4me3_brain microvascular endothelial cell_hg19_1
